Organism: Homo sapiens
Source: Harmonizome dataset Pathway Commons Protein-Protein Interactions
Set type: interacting protein
Association: protein-protein associations from low-throughput or high-throughput protein-protein interaction data
Measurement: association by data aggregation

Genes (9):
RICTOR, RPTOR, PIH1D1, LRPAP1, IRF4, MTOR, VTN, UBC, L3MBTL1

Gene list: ETV7
ets variant 7. The protein encoded by this gene belongs to the ETS family of transcription factors, which is a large group of evolutionarily conserved transcriptional regulators that play an important role in a variety of cellular processes throughout development and differentiation, and are involved in oncogenesis as well. This protein is predominantly expressed in hematopoietic tissues. Several alternatively spliced transcript variants encoding different isoforms have been described for this gene (PMID:11108721).[provided by RefSeq, May 2011] (NCBI Entrez Gene Database, 51513)
Link: http://www.ncbi.nlm.nih.gov/gene/51513
